# Hydroxamic acid HDACi LAQ824

Organism: Homo sapiens
Source: miEAA, SM2miR mature

microRNAs (27):
hsa-let-7a-5p hsa-let-7c-5p hsa-let-7d-5p hsa-let-7e-5p hsa-let-7f-5p hsa-miR-106b-5p hsa-miR-125a-3p hsa-miR-125b-5p hsa-miR-148a-3p hsa-miR-183-5p hsa-miR-191-5p hsa-miR-19a-3p hsa-miR-19b-3p hsa-miR-200c-3p hsa-miR-205-5p hsa-miR-20a-5p hsa-miR-21-5p hsa-miR-22-3p hsa-miR-23b-3p hsa-miR-26a-5p hsa-miR-27a-3p hsa-miR-27b-3p hsa-miR-29c-3p hsa-miR-30c-5p hsa-miR-320a-3p
hsa-miR-92a-3p hsa-miR-98-5p
